CTCF (CCCTC-binding factor) (part 3 of 18)
Homo sapiens, GTRD 20.06

Method: at least one ChIP-seq meta-cluster of the factor in the promoter, -1000 to +100 bp from the transcription start site

Bound genes, continued:
AL353658.2, AL353681.1, AL353708.1, AL353708.3, AL353732.1, AL353743.2, AL353771.1, AL353796.1, AL353801.1, AL353801.2, AL353801.3, AL353803.2, AL353803.4, AL353804.1, AL353811.1, AL353813.1, AL354674.1, AL354694.1, AL354696.1, AL354707.1, AL354733.2, AL354754.1, AL354760.1, AL354810.1, AL354811.1,
AL354813.1, AL354824.1, AL354836.1, AL354861.2, AL354861.3, AL354872.2, AL354892.1, AL354892.2, AL354892.3, AL354893.2, AL354919.1, AL354919.2, AL354936.1, AL354950.2, AL354956.1, AL354977.1, AL354977.2, AL354984.1, AL354984.2, AL354994.1, AL355001.2, AL355073.2, AL355075.2, AL355075.3, AL355075.4,
AL355076.2, AL355095.1, AL355097.1, AL355102.1, AL355102.3, AL355102.5, AL355112.1, AL355297.2, AL355297.3, AL355303.1, AL355306.2, AL355310.1, AL355310.3, AL355312.2, AL355314.1, AL355314.2, AL355336.1, AL355376.1, AL355472.2, AL355472.3, AL355482.1, AL355482.2, AL355483.1, AL355483.2, AL355483.3,
AL355490.2, AL355497.2, AL355526.1, AL355578.1, AL355581.1, AL355607.1, AL355802.3, AL355803.1, AL355810.1, AL355816.2, AL355870.1, AL355922.4, AL355974.2, AL355990.2, AL355994.3, AL356017.1, AL356019.1, AL356055.1, AL356108.1, AL356124.2, AL356130.1, AL356130.2, AL356133.2, AL356218.1, AL356289.1,
AL356299.2, AL356309.1, AL356309.2, AL356310.1, AL356364.1, AL356414.1, AL356441.1, AL356481.2, AL356481.3, AL356488.2, AL356489.1, AL356652.1, AL356740.1, AL356753.1, AL356756.1, AL356859.1, AL356961.1, AL356966.1, AL357033.1, AL357033.3, AL357052.1, AL357054.3, AL357054.4, AL357078.1, AL357078.2,
AL357093.1, AL357127.1, AL357140.2, AL357314.1, AL357500.1, AL357518.1, AL357552.2, AL357558.1, AL357568.2, AL357673.2, AL357793.1, AL357793.2, AL357833.1, AL357874.2, AL357936.1, AL358072.1, AL358115.1, AL358176.1, AL358215.1, AL358332.1, AL358334.3, AL358335.2, AL358394.1, AL358472.4, AL358473.1,
AL358613.2, AL358779.1, AL358781.1, AL358790.1, AL358876.2, AL358933.1, AL358937.1, AL359091.3, AL359091.5, AL359095.1, AL359182.1, AL359195.1, AL359232.1, AL359233.1, AL359237.1, AL359238.1, AL359258.2, AL359317.1, AL359378.1, AL359397.1, AL359397.2, AL359475.1, AL359502.1, AL359532.1, AL359551.1,
AL359555.1, AL359636.1, AL359636.2, AL359643.2, AL359649.1, AL359682.1, AL359694.2, AL359697.1, AL359706.1, AL359710.1, AL359711.2, AL359715.1, AL359715.2, AL359745.1, AL359752.1, AL359764.1, AL359878.1, AL359880.1, AL359881.2, AL359881.3, AL359915.1, AL359921.2, AL359922.2, AL359962.2, AL359979.1,
AL360012.1, AL360013.2, AL360089.1, AL360091.3, AL360093.1, AL360157.1, AL360169.1, AL360175.1, AL360181.1, AL360181.2, AL360182.2, AL360267.1, AL360268.1, AL360268.2, AL360270.3, AL365181.1, AL365181.4, AL365184.1, AL365203.2, AL365204.2, AL365255.1, AL365258.1, AL365273.1, AL365295.1, AL365356.1,
AL365356.3, AL365356.4, AL365436.2, AL389885.1, AL389889.1, AL390061.1, AL390066.1, AL390195.1, AL390195.2, AL390208.1, AL390254.1, AL390294.1, AL390718.1, AL390726.3, AL390760.1, AL390763.1, AL390774.2, AL390778.1, AL390778.2, AL390786.1, AL390816.1, AL390816.2, AL390835.1, AL390860.1, AL390866.1,
AL390961.1, AL390961.2, AL391069.1, AL391069.3, AL391095.2, AL391097.2, AL391119.1, AL391262.1, AL391335.1, AL391421.1, AL391422.2, AL391422.3, AL391645.1, AL391704.1, AL391704.2, AL391834.1, AL391834.2, AL391863.1, AL391863.2, AL391869.1, AL391988.1, AL392046.1, AL392048.1, AL392083.1, AL392086.1,
AL392089.1, AL392172.1, AL441943.1, AL441943.2, AL442067.1, AL442067.2, AL442071.1, AL442125.1, AL442125.2, AL442128.2, AL442163.1, AL442638.1, AL445074.1, AL445123.1, AL445183.1, AL445190.1, AL445218.1, AL445222.1, AL445228.1, AL445237.1, AL445248.1, AL445288.1, AL445307.1, AL445309.1, AL445423.1,
AL445471.2, AL445490.1, AL445493.3, AL445623.1, AL445645.1, AL445647.1, AL445649.1, AL445685.1, AL449043.1, AL449266.1, AL449423.1, AL449983.1, AL450003.1, AL450263.1, AL450267.1, AL450270.1, AL450306.1, AL450313.1, AL450322.1, AL450344.1, AL450344.3, AL450384.1, AL450423.1, AL450426.1, AL450468.1,
AL450468.2, AL450469.1, AL450990.1, AL450992.1, AL451007.2, AL451042.1, AL451049.1, AL451064.1, AL451069.2, AL451074.5, AL451081.1, AL451085.1, AL451137.2, AL451164.1, AL499627.1, AL499627.2, AL500522.1, AL512274.1, AL512288.1, AL512303.1, AL512306.3, AL512310.9, AL512366.1, AL512380.1, AL512380.2,
AL512408.1, AL512413.1, AL512444.1, AL512488.1, AL512506.1, AL512598.1, AL512604.3, AL512625.2, AL512652.1, AL512662.1, AL512770.1, AL512785.1, AL512791.1, AL513122.2, AL513164.1, AL513165.1, AL513190.1, AL513211.1, AL513218.1, AL513314.1, AL513314.2, AL513320.1, AL513321.2, AL513323.1, AL513324.1,
AL513327.1, AL513477.2, AL513523.4, AL513542.1, AL583722.1, AL583722.2, AL583722.3, AL583722.4, AL583803.1, AL583804.1, AL583810.1, AL583839.1, AL583852.1, AL583859.1, AL589642.1, AL589684.1, AL589739.1, AL589745.2, AL589765.1, AL589765.2, AL589765.4, AL589765.6, AL589765.7, AL589843.1, AL589923.1,
AL589935.1, AL589986.1, AL589990.1, AL590133.1, AL590227.1, AL590235.1, AL590302.1, AL590302.2, AL590408.1, AL590422.1, AL590438.1, AL590440.1, AL590483.2, AL590490.1, AL590560.2, AL590609.3, AL590644.1, AL590666.1, AL590666.3, AL590705.1, AL590714.1, AL590723.1, AL590727.1, AL590730.1, AL590787.1,
AL590822.1, AL590822.2, AL590867.1, AL591167.1, AL591222.1, AL591503.1, AL591623.1, AL591684.1, AL591686.1, AL591721.1, AL591767.1, AL591770.1, AL591845.1, AL591848.3, AL591848.4, AL591895.1, AL592071.1, AL592078.1, AL592114.3, AL592146.1, AL592161.1, AL592164.1, AL592166.1, AL592211.1, AL592295.4,
AL592301.1, AL592402.1, AL592424.1, AL592430.1, AL592431.1, AL592435.2, AL592464.1, AL592464.2, AL592494.2, AL596087.3, AL596094.1, AL596188.1, AL596202.1, AL596223.2, AL596247.1, AL596325.2, AL596451.1, AL603756.1, AL603832.1, AL603839.1, AL603840.1, AL604028.1, AL606468.1, AL606491.1, AL606970.1,
AL606970.2, AL611929.1, AL627171.1, AL627309.1, AL627309.3, AL627443.1, AL645465.1, AL645608.1, AL645608.2, AL645608.4, AL645608.5, AL645608.7, AL645608.8, AL645924.1, AL645939.4, AL645941.1, AL645941.3, AL662791.1, AL662797.1, AL662844.3, AL662844.4, AL662884.1, AL662889.1, AL663074.1, AL669970.2,
AL669970.3, AL671710.1, AL683807.2, AL683813.1, AL683887.1, AL691403.2, AL691426.1, AL691432.2, AL691459.1, AL691482.3, AL691515.2, AL713851.2, AL713866.1, AL713965.1, AL731533.1, AL731537.2, AL731555.1, AL731566.2, AL731566.3, AL731568.1, AL731575.1, AL731577.2, AL732292.2, AL732314.4, AL732314.6,
AL732437.1, AL772155.1, AL772202.1, AL772337.2, AL807740.1, AL807752.2, AL807752.3, AL807752.5, AL807757.1, AL807757.2, AL807761.3, AL844908.1, AL844908.2, AL928654.2, AL928921.1, AL929236.1, AL929472.3, ALAD, ALAS1, ALB, ALCAM, ALDH16A1, ALDH18A1, ALDH1A1, ALDH1A2,
ALDH1A3, ALDH1A3-AS1, ALDH1B1, ALDH1L1, ALDH1L1-AS1, ALDH1L1-AS2, ALDH1L2, ALDH2, ALDH3A1, ALDH3A2, ALDH3B1, ALDH3B2, ALDH4A1, ALDH5A1, ALDH6A1, ALDH7A1, ALDH7A1P1, ALDH7A1P2, ALDH8A1, ALDH9A1, ALDOA, ALDOB, ALDOC, ALG1, ALG10,
ALG10B, ALG11, ALG12, ALG13, ALG14, ALG1L10P, ALG1L11P, ALG1L1P, ALG1L2, ALG1L8P, ALG1L9P, ALG2, ALG3, ALG3P1, ALG5, ALG6, ALG8, ALG9, ALK, ALKAL1, ALKAL2, ALKBH1, ALKBH2, ALKBH3, ALKBH3-AS1,
ALKBH4, ALKBH5, ALKBH6, ALKBH7, ALKBH8, ALLC, ALMS1, ALMS1P1, ALOX12, ALOX12B, ALOX12P2, ALOX15, ALOX15B, ALOX15P2, ALOX5, ALOX5AP, ALOXE3, ALPG, ALPI, ALPK1, ALPK2, ALPK2-AS1, ALPK3, ALPL, ALS2,
ALS2CL, ALX3, ALX4, ALYREF, AMACR, AMANZI, AMBN, AMBP, AMBRA1, AMD1, AMD1P1, AMDHD1, AMDHD2, AMER1, AMER2, AMER3, AMFR, AMH, AMHR2, AMIGO1, AMIGO2, AMMECR1, AMMECR1L, AMN, AMN1,
AMN1-AS1, AMOT, AMOTL1, AMOTL2, AMPD1, AMPD2, AMPD3, AMPH, AMT, AMY2A, AMY2B, AMZ1, AMZ2, AMZ2P1, ANAPC1, ANAPC10, ANAPC11, ANAPC13, ANAPC15, ANAPC15P2, ANAPC16, ANAPC1P5, ANAPC2, ANAPC4, ANAPC5,
ANAPC7, ANG, ANGEL1, ANGEL2, ANGPT1, ANGPT2, ANGPT4, ANGPTL1, ANGPTL2, ANGPTL3, ANGPTL4, ANGPTL5, ANGPTL6, ANGPTL7, ANGPTL8, ANHX, ANK1, ANK2, ANK3, ANKAR, ANKDD1A, ANKDD1B, ANKEF1, ANKFN1, ANKFY1,
ANKH, ANKHD1, ANKHD1-DT, ANKHD1-EIF4EBP3, ANKIB1, ANKK1, ANKLE1, ANKLE2, ANKMY1, ANKMY2, ANKRA2, ANKRD1, ANKRD10, ANKRD11, ANKRD11-AS2, ANKRD11-AS3, ANKRD11-DT, ANKRD11P1, ANKRD12, ANKRD13A, ANKRD13B, ANKRD13C, ANKRD13C-DT, ANKRD13D, ANKRD16,
ANKRD17, ANKRD17-DT, ANKRD18B, ANKRD18EP, ANKRD18FP, ANKRD19P, ANKRD2, ANKRD20A1, ANKRD20A11P, ANKRD20A18P, ANKRD20A3P, ANKRD20A5P, ANKRD20A8P, ANKRD22, ANKRD23, ANKRD24, ANKRD26, ANKRD26P3, ANKRD26P4, ANKRD27, ANKRD28, ANKRD29, ANKRD30A, ANKRD30B, ANKRD30BL,
ANKRD31, ANKRD33, ANKRD33B, ANKRD33BP1, ANKRD34A, ANKRD34B, ANKRD34C, ANKRD34C-AS1, ANKRD35, ANKRD36, ANKRD36B, ANKRD36BP2, ANKRD36C, ANKRD37, ANKRD39, ANKRD40, ANKRD40CL, ANKRD42, ANKRD42-DT, ANKRD44, ANKRD44-AS1, ANKRD45, ANKRD46, ANKRD49, ANKRD49P2,
ANKRD50, ANKRD52, ANKRD53, ANKRD54, ANKRD55, ANKRD55-AS1, ANKRD6, ANKRD60, ANKRD61, ANKRD62, ANKRD62P1, ANKRD63, ANKRD65, ANKRD66, ANKRD7, ANKRD9, ANKS1A, ANKS1B, ANKS3, ANKS4B, ANKS6, ANKUB1, ANKZF1, ANLN, ANO1,
ANO10, ANO2, ANO3, ANO4, ANO6, ANO7, ANO8, ANO9, ANOS1, ANP32A, ANP32AP1, ANP32B, ANP32BP1, ANP32E, ANPEP, ANTKMT, ANTXR1, ANTXR2, ANTXRL, ANXA1, ANXA10, ANXA11, ANXA13, ANXA2, ANXA2R,
ANXA2R-AS1, ANXA3, ANXA4, ANXA5, ANXA6, ANXA7, ANXA8, ANXA8L1, ANXA9, AOAH, AOAH-IT1, AOC1, AOC3, AOC4P, AOPEP, AOX1, AOX2P, AP000146.1, AP000240.1, AP000254.2, AP000255.1, AP000265.1, AP000282.1, AP000317.1, AP000345.2,
AP000347.2, AP000350.5, AP000355.1, AP000356.1, AP000424.2, AP000426.1, AP000431.2, AP000432.1, AP000477.2, AP000547.3, AP000593.3, AP000640.1, AP000654.1, AP000688.3, AP000692.2, AP000697.1, AP000721.2, AP000722.1, AP000753.1, AP000755.2, AP000757.2, AP000763.4, AP000769.2, AP000777.1, AP000781.1,
AP000785.1, AP000786.1, AP000808.1, AP000821.1, AP000842.1, AP000855.1, AP000857.2, AP000864.1, AP000873.3, AP000879.1, AP000879.2, AP000892.1, AP000894.3, AP000894.4, AP000911.1, AP000915.1, AP000915.2, AP000936.1, AP000941.1, AP000943.1, AP000944.1, AP000959.1, AP000962.1, AP000997.2, AP000997.3,
AP001005.3, AP001007.2, AP001007.3, AP001020.1, AP001020.2, AP001025.1, AP001029.1, AP001033.2, AP001042.2, AP001043.1, AP001046.1, AP001062.1, AP001062.2, AP001062.3, AP001063.1, AP001094.1, AP001094.2, AP001107.2, AP001107.3, AP001107.5, AP001116.1, AP001117.1, AP001120.1, AP001136.1, AP001157.1,
AP001160.2, AP001160.3, AP001172.2, AP001178.1, AP001178.2, AP001178.3, AP001180.2, AP001189.3, AP001189.4, AP001189.5, AP001198.2, AP001208.1, AP001266.1, AP001266.2, AP001267.1, AP001267.2, AP001267.4, AP001269.4, AP001271.1, AP001318.1, AP001330.1, AP001341.1, AP001360.1, AP001363.2, AP001372.1,
AP001372.3, AP001412.1, AP001429.1, AP001432.1, AP001434.1, AP001437.1, AP001439.1, AP001442.1, AP001453.1, AP001453.2, AP001458.1, AP001464.1, AP001469.1, AP001469.2, AP001469.3, AP001476.2, AP001486.2, AP001496.1, AP001496.2, AP001596.1, AP001599.1, AP001610.3, AP001619.1, AP001619.2, AP001625.1,
AP001625.2, AP001626.1, AP001628.1, AP001628.2, AP001652.1, AP001775.2, AP001781.1, AP001893.1, AP001893.3, AP001922.2, AP001922.3, AP001922.6, AP001970.1, AP001972.1, AP001972.2, AP001972.4, AP001978.1, AP002336.1, AP002336.2, AP002340.1, AP002358.1, AP002360.2, AP002433.1, AP002478.2, AP002518.2,
AP002761.2, AP002761.4, AP002770.1, AP002807.1, AP002812.2, AP002812.3, AP002815.1, AP002840.1, AP002856.1, AP002856.3, AP002893.1, AP002993.1, AP003027.1, AP003031.1, AP003049.2, AP003059.2, AP003064.1, AP003064.2, AP003066.1, AP003068.1, AP003068.3, AP003071.1, AP003071.3, AP003071.4, AP003086.2,
AP003096.1, AP003117.2, AP003119.1, AP003119.3, AP003123.1, AP003170.3, AP003170.4, AP003174.1, AP003174.2, AP003306.1, AP003306.2, AP003351.1, AP003354.1, AP003354.2, AP003355.2, AP003385.3, AP003392.4, AP003396.3, AP003400.1, AP003419.2, AP003419.3, AP003469.3, AP003472.2, AP003498.1, AP003500.1,
AP003501.1, AP003550.1, AP003555.1, AP003555.2, AP003559.1, AP003680.1, AP003692.1, AP003717.1, AP003718.1, AP003774.1, AP003785.1, AP003900.1, AP004550.1, AP004609.1, AP004609.3, AP005121.1, AP005121.2, AP005131.1, AP005131.2, AP005131.3, AP005131.4, AP005131.6, AP005131.7, AP005136.3, AP005137.2,
AP005202.1, AP005202.2, AP005203.1, AP005205.1, AP005210.1, AP005262.2, AP005264.1, AP005264.3, AP005264.4, AP005271.1, AP005273.1, AP005328.1, AP005329.3, AP005432.1, AP005432.2, AP005436.1, AP005436.2, AP005482.2, AP006219.1, AP006259.1, AP006287.2, AP006333.1, AP006547.1, AP006587.1, AP006621.1,
AP006621.2, AP006621.4, AP006623.1, AP006748.1, AP007216.1, AP007216.2, AP1AR, AP1B1, AP1B1P1, AP1B1P2, AP1G1, AP1G2, AP1G2-AS1, AP1M1, AP1M2, AP1S1, AP1S2, AP1S3, AP2A1, AP2A2, AP2B1, AP2M1, AP2S1, AP3B1, AP3B2,
AP3D1, AP3M1, AP3M2, AP3S1, AP3S2, AP4B1, AP4B1-AS1, AP4E1, AP4M1, AP4S1, AP5B1, AP5M1, AP5S1, AP5Z1, APAF1, APBA1, APBA2, APBA3, APBB1, APBB1IP, APBB2, APBB3, APC, APC2, APCDD1,
APCDD1L, APCDD1L-DT, APCS, APEH, APELA, APEX1, APEX2, APH1A, APH1B, API5, APIP, APLF, APLN, APLNR, APLP1, APLP2, APMAP, APOA1, APOA2, APOA4, APOA5, APOB, APOBEC1, APOBEC2, APOBEC3A,
APOBEC3B, APOBEC3C, APOBEC3D, APOBEC3F, APOBEC3G, APOBEC3H, APOBEC4, APOBR, APOC1, APOC1P1, APOC2, APOC3, APOC4, APOD, APOE, APOH, APOL1, APOL2, APOL3, APOL4, APOL6, APOLD1, APOLTP, APOM, APOO,
APOOL, APOOP2, APP, APP-DT, APPBP2, APPL1, APPL2, APRG1, APRT, APTR, APTX, AQP1, AQP10, AQP11, AQP12A, AQP12B, AQP2, AQP3, AQP4, AQP4-AS1, AQP5, AQP5-AS1, AQP6, AQP7, AQP8,
AQP9, AQR, AR, ARAF, ARAP1, ARAP1-AS2, ARAP2, ARAP2-AS1, ARAP3, ARB2A, ARC, ARCN1, AREG, AREL1, ARF1, ARF3, ARF4, ARF5, ARF6, ARFGAP1, ARFGAP2, ARFGAP3, ARFGEF1, ARFGEF1-DT, ARFGEF2,
ARFGEF3, ARFIP1, ARFIP2, ARFRP1, ARG1, ARG2, ARGLU1, ARHGAP1, ARHGAP10, ARHGAP11A, ARHGAP11B-DT, ARHGAP12, ARHGAP15, ARHGAP17, ARHGAP18, ARHGAP19, ARHGAP19-SLIT1, ARHGAP20, ARHGAP21, ARHGAP22, ARHGAP23, ARHGAP23P1, ARHGAP24, ARHGAP25, ARHGAP26,
ARHGAP26-AS1, ARHGAP27, ARHGAP27P1-BPTFP1-KPNA2P3, ARHGAP28, ARHGAP29, ARHGAP29-AS1, ARHGAP30, ARHGAP31, ARHGAP31-AS1, ARHGAP32, ARHGAP33, ARHGAP35, ARHGAP36, ARHGAP39, ARHGAP4, ARHGAP40, ARHGAP42, ARHGAP42-AS1, ARHGAP42P3, ARHGAP44, ARHGAP44-AS1, ARHGAP45, ARHGAP5, ARHGAP6, ARHGAP8,
ARHGAP9, ARHGDIA, ARHGDIB, ARHGDIG, ARHGEF1, ARHGEF10, ARHGEF10L, ARHGEF11, ARHGEF12, ARHGEF15, ARHGEF16, ARHGEF17, ARHGEF17-AS1, ARHGEF18, ARHGEF19, ARHGEF19-AS1, ARHGEF2, ARHGEF2-AS1, ARHGEF2-AS2, ARHGEF25, ARHGEF26, ARHGEF26-AS1, ARHGEF28, ARHGEF3, ARHGEF33,
ARHGEF37, ARHGEF38, ARHGEF38-IT1, ARHGEF39, ARHGEF4, ARHGEF4-AS1, ARHGEF40, ARHGEF6, ARHGEF7, ARHGEF7-AS2, ARHGEF9, ARID1A, ARID1B, ARID2, ARID3A, ARID3B, ARID3C, ARID4A, ARID4B, ARID5A, ARID5B, ARIH1, ARIH2, ARIH2OS, ARK2C,
ARK2N, ARL1, ARL10, ARL11, ARL13A, ARL13B, ARL14, ARL14EP, ARL14EPL, ARL14EPP1, ARL15, ARL16, ARL17A, ARL17B, ARL2, ARL2-SNX15, ARL2BP, ARL2BPP10, ARL2BPP5, ARL2BPP6, ARL3, ARL4A, ARL4C, ARL4D, ARL5A,
ARL5AP3, ARL5B, ARL5C, ARL6, ARL6IP1, ARL6IP4, ARL6IP5, ARL6IP6, ARL8A, ARL8B, ARL8BP1, ARL9, ARLN, ARLNC1, ARMC1, ARMC10, ARMC12, ARMC2, ARMC3, ARMC5, ARMC6, ARMC7, ARMC8, ARMC8P1, ARMC9,
ARMCX1, ARMCX2, ARMCX3, ARMCX4, ARMCX5, ARMCX5-GPRASP2, ARMCX6, ARMH1, ARMH3, ARMH4, ARMS2, ARNT, ARNT2, ARNT2-AS3, ARNT2-DT, ARPC1A, ARPC1AP1, ARPC1B, ARPC1BP1, ARPC2, ARPC3, ARPC4, ARPC4-TTLL3, ARPC5, ARPC5L,
ARPIN, ARPIN-AP3S2, ARPP19, ARPP21, ARPP21-AS1, ARRB1, ARRB2, ARRDC1, ARRDC1-AS1, ARRDC2, ARRDC3, ARRDC3-AS1, ARRDC4, ARRDC5, ARSA, ARSB, ARSD, ARSD-AS1, ARSF, ARSG, ARSI, ARSJ, ARSK, ARSL, ART1,
ART2BP, ART3, ART4, ART5, ARTN, ARV1, ARVCF, ARX, AS3MT, ASAH1, ASAH2, ASAH2B, ASAP1, ASAP2, ASAP3, ASB1, ASB10, ASB11, ASB12, ASB13, ASB15, ASB15-AS1, ASB16, ASB16-AS1, ASB17,
ASB18, ASB2, ASB4, ASB5, ASB6, ASB7, ASB8, ASCC1, ASCC2, ASCC3, ASCL1, ASCL2, ASCL5, ASF1A, ASF1B, ASGR1, ASGR2, ASH1L, ASH1L-AS1, ASH2L, ASIC1, ASIC2, ASIC3, ASIC4, ASIC5,
ASIP, ASL, ASMER1, ASNS, ASNSD1, ASNSP1, ASNSP3, ASPA, ASPDH, ASPG, ASPH, ASPHD1, ASPHD2, ASPM, ASPNAT, ASPSCR1, ASRGL1, ASS1, ASS1P1, ASS1P10, ASS1P11, ASS1P13, ASS1P14, ASS1P3, ASS1P4,
ASS1P9, ASTE1, ASTILCS, ASTL, ASTN1, ASTN2, ASXL1, ASXL2, ASXL3, ASZ1, ATAD1, ATAD2, ATAD2B, ATAD3A, ATAD3B, ATAD3C, ATAD5, ATAT1, ATCAY, ATE1, ATF1, ATF2, ATF3, ATF4, ATF5,
ATF6, ATF6-DT, ATF6B, ATF7, ATF7-AS1, ATF7-NPFF, ATF7IP, ATF7IP2, ATG10, ATG101, ATG12, ATG13, ATG14, ATG16L1, ATG16L2, ATG2A, ATG2B, ATG3, ATG4A, ATG4B, ATG4C, ATG4D, ATG5, ATG7, ATG9A,
ATG9B, ATIC, ATL1, ATL2, ATL3, ATM, ATMIN, ATMINP1, ATN1, ATOH1, ATOH7, ATOH8, ATOSA, ATOSB, ATOX1, ATP10A, ATP10B, ATP10D, ATP11A, ATP11A-AS1, ATP11B, ATP11C, ATP12A, ATP13A1, ATP13A2,
ATP13A3, ATP13A4, ATP13A5, ATP1A1, ATP1A1-AS1, ATP1A2, ATP1A3, ATP1A4, ATP1B1, ATP1B2, ATP1B3, ATP1B4, ATP23, ATP2A1, ATP2A1-AS1, ATP2A2, ATP2A3, ATP2B1, ATP2B1-AS1, ATP2B2, ATP2B2-IT1, ATP2B3, ATP2B4, ATP2C1, ATP2C2,
ATP4A, ATP4B, ATP5F1A, ATP5F1AP3, ATP5F1AP4, ATP5F1B, ATP5F1C, ATP5F1D, ATP5F1E, ATP5IF1, ATP5MC1, ATP5MC2, ATP5MC3, ATP5ME, ATP5MF, ATP5MF-PTCD1, ATP5MFP1, ATP5MFP2, ATP5MFP7, ATP5MG, ATP5MGP3, ATP5MGP7, ATP5MJ, ATP5MK, ATP5PB,
ATP5PBP2, ATP5PBP4, ATP5PBP8, ATP5PD, ATP5PDP1, ATP5PDP3, ATP5PF, ATP5PFP4, ATP5PO, ATP6AP1, ATP6AP1-DT, ATP6AP2, ATP6V0A1, ATP6V0A2, ATP6V0A4, ATP6V0B, ATP6V0C, ATP6V0CP3, ATP6V0D1, ATP6V0D1-DT, ATP6V0D2, ATP6V0E1, ATP6V0E1P1, ATP6V0E1P4, ATP6V0E2,
ATP6V0E2-AS1, ATP6V1A, ATP6V1B1, ATP6V1B1-AS1, ATP6V1B2, ATP6V1C1, ATP6V1C2, ATP6V1D, ATP6V1E1, ATP6V1E2, ATP6V1F, ATP6V1FP2, ATP6V1G1, ATP6V1G1P4, ATP6V1G1P5, ATP6V1G2, ATP6V1G2-DDX39B, ATP6V1H, ATP7A, ATP7B, ATP8A1, ATP8A2, ATP8B1, ATP8B1-AS1, ATP8B2,
ATP8B3, ATP8B4, ATP8B4-AS1, ATP8B5P, ATP9A, ATP9B, ATPAF1, ATPAF2, ATPSCKMT, ATR, ATRAID, ATRN, ATRNL1, ATRX, ATXN1, ATXN10, ATXN1L, ATXN2, ATXN2-AS, ATXN2L, ATXN3, ATXN7, ATXN7L1, ATXN7L2, ATXN7L3,
ATXN7L3-AS1, ATXN7L3B, ATXN8OS, AUH, AUNIP, AUP1, AURKA, AURKAIP1, AURKB, AURKC, AUTS2, AVEN, AVIL, AVL9, AVP, AVPI1, AVPR1A, AVPR1B, AVPR1B-DT, AVPR2, AWAT2, AXDND1, AXIN1, AXIN2, AXL,
AZGP1, AZGP1P1, AZGP1P2, AZI2, AZIN1, AZIN2, AZU1, AZU1P1, B2M, B3GALNT1, B3GALNT2, B3GALT1-AS1, B3GALT2, B3GALT4, B3GALT5, B3GALT5-AS1, B3GALT6, B3GALT9, B3GAT1, B3GAT1-DT, B3GAT2, B3GAT3, B3GLCT, B3GNT2, B3GNT3,
B3GNT4, B3GNT5, B3GNT6, B3GNT7, B3GNT8, B3GNT9, B3GNTL1P1, B4GALNT1, B4GALNT2, B4GALNT3, B4GALNT4, B4GALT1, B4GALT1-AS1, B4GALT2, B4GALT3, B4GALT4, B4GALT5, B4GALT6, B4GALT7, B4GAT1, B4GAT1-DT, B9D1, B9D2, BAALC, BAAT,
BABAM1, BABAM2, BABAM2-AS2, BACC1, BACE1, BACE1-AS, BACE2, BACH1-IT1, BACH1-IT3, BACH2, BAD, BAG1, BAG2, BAG3, BAG4, BAG5, BAG6, BAHCC1, BAHD1, BAIAP2, BAIAP2-DT, BAIAP2L1, BAIAP2L2, BAIAP3, BAK1,
BALR6, BAMBI, BANCR, BANF1, BANF2, BANK1, BANP, BAP1, BARD1, BARHL1, BARX1, BARX1-DT, BARX2, BASP1, BASP1-AS1, BATF, BATF2, BATF3, BAX, BAZ1A, BAZ1A-AS1, BAZ1B, BAZ2A, BAZ2B, BAZ2B-AS1,
BBC3, BBIP1, BBLN, BBLNP1, BBOF1, BBOX1, BBOX1-AS1, BBS1, BBS10, BBS12, BBS2, BBS4, BBS5, BBS7, BBS7-DT, BBS9, BBX, BCAM, BCAN, BCAN-AS2, BCAP29, BCAP31, BCAR1, BCAR1P1, BCAR3,
BCAR4, BCAS1, BCAS2, BCAS3, BCAS3-AS1, BCAS4, BCAT1, BCAT2, BCCIP, BCDIN3D, BCDIN3D-AS1, BCHE, BCKDHA, BCKDHB, BCKDK, BCL10, BCL11A, BCL11B, BCL2, BCL2A1, BCL2L1, BCL2L1-AS1, BCL2L10, BCL2L11, BCL2L12,
BCL2L13, BCL2L14, BCL2L15, BCL2L2, BCL2L2-PABPN1, BCL3, BCL6, BCL6B, BCL7A, BCL7B, BCL7C, BCL9, BCL9L, BCLAF1, BCLAF3, BCO2, BCOR, BCORL1, BCORP1, BCR, BCRP2, BCRP4, BCRP8, BCRP9, BCS1L,
BCYRN1, BDH1, BDH2, BDKRB1, BDKRB2, BDNF, BDNF-AS, BDP1, BEAN1, BEAN1-AS1, BECN1, BECN2, BEGAIN, BEND3, BEND3P2, BEND4, BEND5, BEND6, BEND7, BEST1, BEST2, BEST3, BEST4, BET1, BET1L,
BEX1, BEX2, BEX3, BEX4, BEX5, BFAR, BFSP1, BFSP2, BGLAP, BHLHA15, BHLHA9, BHLHE22, BHLHE22-AS1, BHLHE23, BHLHE40, BHLHE40-AS1, BHLHE41, BHMT, BHMT2, BICC1, BICD1, BICD1-AS1, BICD1P1, BICD2, BICDL1,
BICDL2, BICRA, BICRA-AS2, BICRAL, BID, BIK, BIN1, BIN2, BIN3, BIRC2, BIRC3, BIRC5, BIRC6, BIRC6-AS2, BIRC7, BISPR, BIVM, BKGD, BLACAT1, BLACE, BLCAP, BLID, BLK, BLM, BLMH,
BLNK, BLOC1S1, BLOC1S2, BLOC1S3, BLOC1S4, BLOC1S5, BLOC1S5-TXNDC5, BLOC1S6, BLTP1, BLTP2, BLTP3A, BLTP3B, BLTP3B-DT, BLVRA, BLVRB, BLVRBP1, BLZF1, BMAL1, BMAL2, BMERB1, BMF, BMI1, BMI1P1, BMP1, BMP10,
BMP2, BMP2K, BMP2K-DT, BMP3, BMP4, BMP6, BMP7, BMP8A, BMP8B, BMPER, BMPR1A, BMPR1AP1, BMPR1B, BMPR2, BMS1, BMS1P1, BMS1P10, BMS1P17, BMS1P3, BMS1P4, BMS1P4-AGAP5, BMX, BNC1, BNC2, BNC2-AS1,
BNIP1, BNIP2, BNIP3, BNIP3L, BNIP3P1, BNIP3P10, BNIP3P14, BNIP3P17, BNIP3P20, BNIP3P25, BNIP3P31, BNIP3P35, BNIP3P36, BNIP3P37, BNIP3P38, BNIP3P39, BNIP3P42, BNIP3P44, BNIP3P45, BNIP3P46, BNIP3P7, BNIP3P8, BNIPL, BOC, BOD1,
BOD1L1, BOD1L2, BOK, BOLA1, BOLA2B, BOLA3, BOLA3-DT, BOLA3P4, BOLL, BOP1, BORA, BORCS5, BORCS6, BORCS7, BORCS8, BPESC1, BPGM, BPHL, BPI, BPIFA1, BPIFA2, BPIFA4P, BPIFB1, BPIFB2, BPIFB3,
BPIFB4, BPIFB9P, BPIFC, BPNT1, BPNT2, BPNT2P1, BPTF, BPTFP1, BRAF, BRAP, BRAT1, BRCA1, BRCA2, BRCC3, BRCC3P1, BRD1, BRD10, BRD2, BRD3, BRD3OS, BRD4, BRD7, BRD7P1, BRD7P2, BRD8,
BRD9, BRD9P1, BRD9P2, BRDT, BRDTP1, BRF1, BRF2, BRI3, BRI3BP, BRI3P2, BRICD5, BRINP1, BRINP2, BRINP3, BRINP3-DT, BRIP1, BRIX1, BRK1, BRK1P2, BRME1, BRMS1, BRMS1L, BROX, BRPF1, BRPF3,
BRSK1, BRSK2, BRWD1, BRWD1P3, BRWD3, BSCL2, BSDC1, BSG, BSN, BSN-DT, BSND, BSNDP4, BSPRY, BST1, BST2, BSX, BTAF1, BTBD1, BTBD10, BTBD16, BTBD17, BTBD18, BTBD19, BTBD2, BTBD3,
BTBD3-AS1, BTBD6, BTBD7, BTBD7P2, BTBD8, BTBD9, BTBD9-AS1, BTC, BTD, BTF3, BTF3L4, BTG1, BTG2, BTG2-DT, BTG3, BTG3-AS1, BTG4, BTK, BTLA, BTN1A1, BTN2A1, BTN2A2, BTN2A3P, BTN3A1, BTN3A2,
BTN3A3, BTNL12P, BTNL2, BTNL8, BTNL9, BTRC, BUB1, BUB1B, BUB3, BUD13, BUD13-DT, BUD23, BUD31, BX005019.1, BX072579.1, BX072579.2, BX088723.1, BX255925.1, BX284668.1, BX284668.6, BX322234.2, BX322557.1, BX322559.1, BX323046.1, BX324167.2,
BX470209.1, BX539320.1, BX546450.2, BX640514.1, BX640515.1, BX649601.1, BX890604.1, BX927359.1, BYSL, BZW1, BZW1-AS1, BZW2, C10orf105, C10orf120, C10orf143, C10orf53, C10orf55, C10orf62, C10orf67, C10orf67-AS1, C10orf71, C10orf88, C10orf88B, C10orf90, C10orf95,
C10orf95-AS1, C11orf16, C11orf21, C11orf24, C11orf40, C11orf42, C11orf52, C11orf58, C11orf65, C11orf68, C11orf71, C11orf86, C11orf87, C11orf91, C11orf96, C11orf97, C11orf98, C11orf98P1, C11orf98P3, C12orf42, C12orf42-AS1, C12orf43, C12orf56, C12orf57, C12orf60,
C12orf71, C12orf74, C12orf75, C12orf76, C13orf42, C13orf46, C14orf119, C14orf132, C14orf180, C14orf39, C14orf93, C15orf32, C15orf40, C15orf61, C15orf62, C16orf46, C16orf46-AS1, C16orf54, C16orf78, C16orf82, C16orf86, C16orf89, C16orf90, C16orf95, C16orf95-DT,
C16orf96, C17orf100, C17orf107, C17orf113, C17orf114, C17orf58, C17orf67, C17orf75, C17orf78, C18orf15, C18orf32, C18orf54, C18orf63, C19orf12, C19orf25, C19orf33, C19orf38, C19orf44, C19orf47, C19orf48P, C19orf53, C19orf67, C19orf73, C19orf81, C19orf84,
C19orf85, C1D, C1GALT1, C1GALT1C1, C1GALT1C1L, C1orf105, C1orf115, C1orf116, C1orf122, C1orf141, C1orf146, C1orf159, C1orf162, C1orf167, C1orf174, C1orf185, C1orf198, C1orf21, C1orf21-DT, C1orf210, C1orf216, C1orf220, C1orf226, C1orf232, C1orf35,
C1orf50, C1orf50-AS1, C1orf52, C1orf53, C1orf54, C1orf56, C1orf74, C1orf87, C1orf94, C1QA, C1QB, C1QBP, C1QC, C1QL1, C1QL2, C1QL3, C1QL4, C1QTNF1, C1QTNF1-AS1, C1QTNF12, C1QTNF2, C1QTNF3, C1QTNF4, C1QTNF5, C1QTNF6,
C1QTNF7, C1QTNF7-AS1, C1QTNF8, C1QTNF9, C1QTNF9B, C1R, C1RL, C1RL-AS1, C1S, C2, C2-AS1, C20orf141, C20orf144, C20orf173, C20orf203, C20orf204, C20orf96, C21orf58, C21orf91, C21orf91-OT1, C22orf15, C22orf23, C22orf31, C22orf39, C22orf42,
C22orf46P, C2CD2, C2CD2L, C2CD3, C2CD4A, C2CD4B, C2CD4C, C2CD4D, C2CD5, C2orf15, C2orf42, C2orf48, C2orf66, C2orf68, C2orf69P4, C2orf72, C2orf76, C2orf78, C2orf80, C2orf92, C3, C3AR1, C3orf18, C3orf22, C3orf36,
C3orf38, C3orf49, C3orf52, C3orf62, C3orf70, C3orf80, C3orf85, C3orf86P, C3P1, C4A, C4BPA, C4BPB, C4orf17, C4orf33, C4orf36, C4orf46, C4orf50, C4orf51, C4orf54, C5, C5AR1, C5AR2, C5orf15, C5orf22, C5orf24,
C5orf34, C5orf46, C5orf47, C5orf52, C5orf63, C6, C6orf118, C6orf120, C6orf132, C6orf136, C6orf141, C6orf163, C6orf47, C6orf52, C6orf62, C6orf89, C7, C7orf25, C7orf57, C7orf78, C8B, C8G, C8orf33, C8orf34, C8orf34-AS1,
C8orf44, C8orf48, C8orf49, C8orf58, C8orf74, C8orf76, C8orf82, C8orf88, C8orf89, C8orf90, C9, C9orf152, C9orf153, C9orf163, C9orf40, C9orf43, C9orf47, C9orf50, C9orf57, C9orf72, C9orf78, C9orf85, CA1, CA10, CA11,
CA12, CA13, CA14, CA15P1, CA2, CA3, CA4, CA5A, CA5AP1, CA5B, CA5BP1, CA6, CA7, CA8, CA9, CAAP1, CAB39, CAB39L, CAB39P1, CABCOCO1, CABIN1, CABLES1, CABLES2, CABP1, CABP1-DT,
CABP2, CABP4, CABP5, CABP7, CABP7-DT, CABYR, CACFD1, CACHD1, CACNA1A, CACNA1B, CACNA1B-AS2, CACNA1C-AS4, CACNA1C-IT2, CACNA1D, CACNA1E, CACNA1F, CACNA1G, CACNA1G-AS1, CACNA1H, CACNA1I, CACNA1S, CACNA2D1, CACNA2D1-AS1, CACNA2D2, CACNA2D3,
CACNA2D4, CACNB1, CACNB2, CACNB3, CACNB4, CACNG1, CACNG2, CACNG3, CACNG4, CACNG5, CACNG6, CACNG7, CACNG8, CACTIN, CACTIN-AS1, CACUL1, CACYBP, CACYBPP3, CAD, CADM1, CADM2, CADM2-AS2, CADM3, CADM4, CADPS,
CADPS2, CAGE1, CALB1, CALB2, CALCA, CALCB, CALCOCO1, CALCOCO2, CALCP, CALCR, CALCRL, CALD1, CALHM1, CALHM2, CALHM3, CALHM4, CALHM5, CALHM6, CALM1, CALM2, CALM3, CALML3, CALML4, CALML5, CALML6,
CALN1, CALR, CALR3, CALU, CALY, CAMK1, CAMK1D, CAMK1G, CAMK2A, CAMK2B, CAMK2D, CAMK2G, CAMK2N1, CAMK2N2, CAMK4, CAMKK1, CAMKK2, CAMKMT, CAMKV, CAMLG, CAMP, CAMSAP1, CAMSAP2, CAMSAP3, CAMTA1,
CAMTA1-AS3, CAMTA2, CAND1, CAND2, CANT1, CANX, CAP1, CAP1P1, CAP1P2, CAP2, CAP2P1, CAPG, CAPN1, CAPN1-AS1, CAPN10, CAPN10-DT, CAPN11, CAPN12, CAPN13, CAPN14, CAPN15, CAPN2, CAPN3, CAPN5, CAPN7,
CAPN8, CAPN9, CAPN9-AS1, CAPNS1, CAPNS1P1, CAPRIN1, CAPRIN2, CAPS, CAPS2, CAPSL, CAPSL-DT, CAPZA1, CAPZA2, CAPZA3, CAPZB, CARD10, CARD11, CARD11-AS1, CARD14, CARD19, CARD6, CARD8, CARD8-AS1, CARD9, CARF,
CARHSP1, CARHSP1-DT, CARM1, CARMIL1, CARMIL2, CARMIL2P1, CARMIL3, CARNMT1, CARNS1, CARS1, CARS2, CARTPT, CASC11, CASC17, CASC18, CASC2, CASC20, CASC23, CASC3, CASC8, CASC9, CASD1, CASK, CASKIN1, CASKIN2,
CASKP1, CASP1, CASP10, CASP14, CASP2, CASP3, CASP3P1, CASP4, CASP4LP, CASP5, CASP6, CASP7, CASP8, CASP8AP2, CASP9, CASQ1, CASQ2, CASR, CASS4, CAST, CASTOR1, CASTOR2, CASTOR3P, CASZ1, CAT,
CATIP, CATIP-AS1, CATIP-AS2, CATSPER1, CATSPER2, CATSPER2P1, CATSPER2P2, CATSPER4, CATSPERB, CATSPERD, CATSPERE, CATSPERG, CATSPERH, CATSPERQ, CATSPERT, CATSPERZ, CAV1, CAV2, CAV2-DT, CAVIN1, CAVIN3, CAVIN4, CBARP, CBFA2T2, CBFA2T3,
CBFB, CBL, CBLB, CBLC, CBLIF, CBLL1, CBLL1-AS1, CBLN1, CBLN2, CBLN3, CBLN4, CBR1, CBR3, CBR3-AS1, CBR4, CBS, CBX1, CBX2, CBX3, CBX3P10, CBX3P2, CBX4, CBX5, CBX6, CBX7
